Compound: ifenprodil
Species: Rattus norvegicus
Database: DrugCentral

Targets (8):
- Adra1a (adrenoceptor alpha 1A): pIC50 7; gpcr
- Adra1b (adrenoceptor alpha 1B): pIC50 7; gpcr
- Adra1d (adrenoceptor alpha 1D): pIC50 7; gpcr
- Adra2a (adrenoceptor alpha 2A): pIC50 6.96; gpcr
- Grin1 (glutamate ionotropic receptor NMDA type subunit 1): pIC50 7.14; ion channel
- Grin2b (glutamate ionotropic receptor NMDA type subunit 2B): pKi 7.96; ion channel
- Sigmar1 (sigma non-opioid intracellular receptor 1): pKi 8.7; membrane receptor
- Tmem97 (transmembrane protein 97): pKi 7.01; unclassified
